Set: RALOXIFENE HYDROCHLORIDE
Species: Homo sapiens
Database: Enrichr library DSigDB
Set type: genes related to a drug: targets, kinase assay hits, perturbation signatures and literature links
Resource: http://tanlab.ucdenver.edu/DSigDB/DSigDBv1.0/

Genes (36):
ABCB1, ALDH1A1, APAF1, AR, BAZ2B, CYP19A1, CYP3A4, DRD3, EHMT2, ESR1, ESR2, GBA1, GFER, GMNN, HSD17B10, HSPB1, IDH1, KCNH2, KCNQ1, KDM4A, MAP4K2, MAPT, MDM2, MDM4, MPHOSPH8,
NR1H4, NR1I2, NR3C1, P4HB, PIP4K2A, PPARD, PPARG, RXRA, TDP1, TP53, UBE2N
